# MP_COCHLEAR_INNER_HAIR_CELL_DEGENERATION

Organism: Mus musculus
Source: MSigDB 2026.2.Mm, Mammalian Phenotype Ontology

degeneration or loss of the single row of flask-shaped inner hair sensory cells of the organ of Corti

Members (58):
Adgrv1, Apoe, Atoh1, Atp2b2, Atp8b1, Barhl1, Cacna1d, Casp3, Cdc14a, Cdh23, Cdkn2d, Cldn14, Clic5, Elmod3, Ercc6, Ercc8, Espn, Fzd4, Gabra5, Gabrb2, Gabrb3, Gata3, Gfi1, Gjb6, Gpx1,
Ildr1, Kcnj10, Kcnq1, Lhfpl5, Marveld2, Msrb3, Myo3a, Myo6, Ndp, Ocm, Pcdh15, Pou4f3, Prps1, Rest, Scarb2, Slc12a6, Slc19a2, Slc1a3, Slc26a4, Slc26a5, Slc4a7, Sod1, Srrm4, Synj2, Tmc1,
Tmprss3, Tmtc4, Tomt, Tprn, Tub, Ush1c, Usp53, Whrn

Exact source: MP:0004398
